GO term: actin crosslink formation
Species: Danio rerio
Database: Gene Ontology annotations
Description: The process in which two or more actin filaments are connected together by proteins that act as crosslinks between the filaments. The crosslinked filaments may be on the same or differing axes.
Identifier: GO:0051764
Synonyms: actin crosslinking; formation of actin crosslink
Parent terms: is a actin filament organization
Aspect: biological process
Evidence codes: IBA biological aspect of ancestor

Genes annotated directly: involved in, IBA (8):
baiap2a, baiap2l1a, baiap2l1b, baiap2l2b, dpysl3, gas2b, gas2l1, gas2l2
